Organism: Homo sapiens
Source: Rat Genome Database disease ontology annotations
Evidence codes: EXP inferred from experiment; IAGP association of genotype and phenotype; IEP expression pattern; ISO sequence orthology; ISS sequence or structural similarity

Genes annotated directly (171):
- PDGFRB: IAGP from ClinVar PMID:12181311; IAGP from ClinVar PMID:25741868
- MECP2: IAGP from ClinVar PMID:25741868
- MTOR: IAGP from ClinVar PMID:23636326; IAGP from ClinVar PMID:25741868
- DYM: IAGP from ClinVar PMID:12491225
- SLC2A1: IAGP from ClinVar PMID:15622525
- DCX: IAGP from ClinVar PMID:11175293
- SPOP: IAGP from ClinVar PMID:25741868
- COL1A1: IAGP from ClinVar; IAGP from ClinVar PMID:17078022
- SCN5A: IAGP from ClinVar PMID:19694019
- CHRNG (cholinergic receptor nicotinic gamma subunit): IAGP from ClinVar PMID:16826520; IAGP from ClinVar PMID:25741868
- POMGNT2: IAGP from ClinVar PMID:22958903
- KAT6B: IAGP from ClinVar PMID:22265014
- SPTBN4: IAGP from ClinVar PMID:25741868
- NGLY1: IAGP from ClinVar PMID:25741868
- SNX14: IAGP from ClinVar PMID:25439728
- DNM1L: IAGP from ClinVar PMID:20696759
- EBF3: IAGP from ClinVar PMID:25741868
- MPDZ: IAGP from ClinVar PMID:16199547; IAGP from ClinVar PMID:23240096
- PIK3CA: IAGP from ClinVar PMID:22209294
- RBM20: IAGP from ClinVar PMID:19712804
- GRIN1: IAGP from ClinVar PMID:15970596
- CLCN3: IAGP from ClinVar PMID:25741868
- AMOT: IAGP from ClinVar PMID:25741868
- GLDC: ISO PMID:25736695
- RRAS2: IAGP from ClinVar PMID:17656362
- ITGB1: ISO PMID:19726708
- PDHA1: IAGP from ClinVar PMID:10679936; IAGP from ClinVar PMID:21914562
- HDAC8: IAGP from ClinVar PMID:20301283
- MTFMT: IAGP from ClinVar PMID:22499348
- SETD2: IAGP from ClinVar PMID:31474318
- ARID1B: ISO PMID:28867767
- TUBA1A: IAGP from ClinVar PMID:25741868
- CNTNAP1: IAGP from ClinVar PMID:25741868
- STX1B: IAGP from ClinVar PMID:25741868
- TMEM67: IAGP from ClinVar PMID:19508969; IAGP from ClinVar PMID:25741868; ISO PMID:15052665; 1 more
- TANGO2: IAGP from ClinVar PMID:25741868
- CHD8: IAGP from ClinVar PMID:25741868
- SART3: IAGP from ClinVar PMID:37296101
- UBE3B (ubiquitin protein ligase E3B): IAGP from ClinVar PMID:25741868
- NBAS: IAGP from ClinVar PMID:25741868
- SKI: IAGP from ClinVar PMID:19114989
- LAMB1 (laminin subunit beta 1): IAGP from ClinVar PMID:25741868
- FBN1: IAGP from ClinVar PMID:24033266
- PEX5: IAGP from ClinVar PMID:25741868
- PTPN11: IAGP from ClinVar PMID:18759865
- H1-4: IAGP from ClinVar PMID:25741868
- DNAH9: IAGP from ClinVar PMID:25741868; IAGP from ClinVar PMID:28492532
- F2: IAGP from ClinVar PMID:20301327
- CACNA1I: IAGP from ClinVar PMID:25741868
- CFTR: IAGP from ClinVar PMID:11186891
- NF1: IAGP from ClinVar PMID:10712197
- CTCF: IAGP from ClinVar; IAGP from ClinVar PMID:25741868
- LAMA1: IAGP from ClinVar PMID:25741868
- TUBB: IAGP from ClinVar PMID:25741868
- AP4S1: IAGP from ClinVar PMID:28492532
- CAMTA1: IAGP from ClinVar PMID:25741868
- POMT2: IAGP from ClinVar PMID:17576681
- CEP290: IAGP from ClinVar PMID:16909394
- AGRN: IAGP from ClinVar PMID:25741868
- DDX3X: IAGP from ClinVar PMID:12535527; IAGP from ClinVar PMID:22722829; IAGP from ClinVar PMID:25741868
- KIF7: IAGP from ClinVar PMID:19666503; IAGP from ClinVar PMID:25741868
- IFT122: EXP from CTD PMID:20493458
- DNHD1: IAGP from ClinVar PMID:25741868
- OPHN1: IAGP from ClinVar PMID:25741868
- MAGEL2: IAGP from ClinVar PMID:24076603; IAGP from ClinVar PMID:25473036
- CCDC85C: ISO PMID:31341137; ISS from MouseDO
- ALDH7A1 (aldehyde dehydrogenase 7 family member A1): IAGP from ClinVar PMID:16491085; IAGP from ClinVar PMID:17068770
- OFD1: IAGP from ClinVar PMID:25741868
- TRAF7: IAGP from ClinVar PMID:25741868
- CCDC39: ISO PMID:31771992; ISS from MouseDO
- POLR3A: IAGP from ClinVar PMID:25741868
- PPARA (peroxisome proliferator activated receptor alpha): ISO PMID:15964663
- L1CAM: IAGP from ClinVar PMID:10797421; IAGP from ClinVar PMID:25741868
- CARM1: IAGP from ClinVar PMID:25741868
- KDM5B: IAGP from ClinVar PMID:25741868
- FGFR3: IAGP from ClinVar PMID:10053006
- PPP2R1A: IAGP from ClinVar PMID:25741868
- TXN: EXP from CTD PMID:31310794
- SLC25A1: IAGP from ClinVar PMID:23393310
- B3GLCT: IAGP from ClinVar PMID:25741868
- TUBB2B (tubulin beta 2B class IIb): IAGP from ClinVar PMID:25741868
- TUBB3: IAGP from ClinVar PMID:18414213; IAGP from ClinVar PMID:25741868
- MT-ND1: IAGP from ClinVar PMID:15466014
- ATP1A3: IAGP from ClinVar; IAGP from ClinVar PMID:22842232
- SCN3A (sodium voltage-gated channel alpha subunit 3): IAGP from ClinVar PMID:28492532
- KMT2E: IAGP from ClinVar PMID:25741868
- IDH2: IAGP from ClinVar PMID:20171147
- LLGL1: ISO PMID:15037549
- GLUL: IAGP from ClinVar PMID:25741868
- IFT56: IAGP from ClinVar PMID:25741868
- CAMK2D: IAGP from ClinVar PMID:25741868
- SIN3A: EXP from CTD PMID:27399968
- KMT2B: IAGP from ClinVar PMID:25741868
- AP4M1: IAGP from ClinVar PMID:17576681
- AMER1 (APC membrane recruitment protein 1): IAGP from ClinVar PMID:19079258; IAGP from ClinVar PMID:25741868
- PHACTR1: IAGP from ClinVar PMID:25741868
- NTF3: IEP PMID:11580868
- CHD4: IAGP from ClinVar; IAGP from ClinVar PMID:25741868
- FOXC1 (forkhead box C1): ISO PMID:9635428
- MMACHC: IAGP from ClinVar PMID:16311595
- MYO1E: IAGP from ClinVar PMID:28492532
- ITPR1: IAGP from ClinVar PMID:25741868
- KCNT1 (potassium sodium-activated channel subfamily T member 1): IAGP from ClinVar PMID:25741868; IAGP from ClinVar PMID:28492532
- CPLANE1: IAGP from ClinVar PMID:25741868
- BUB1B: IAGP from ClinVar PMID:25741868
- CHD7 (chromodomain helicase DNA binding protein 7): IAGP from ClinVar PMID:16169932; IAGP from ClinVar PMID:16763960; IAGP from ClinVar PMID:18505430; 1 more
- CCDC88C: EXP from CTD; IAGP from ClinVar PMID:18414213; IAGP from ClinVar PMID:25062847; 1 more
- KIF4A: IAGP from ClinVar PMID:31474318
- ZNF469: IAGP from ClinVar PMID:25741868
- HSPD1: ISO PMID:15964663
- FGFR2: IAGP from ClinVar PMID:10067911; IAGP from ClinVar PMID:11781872; IAGP from ClinVar PMID:12884424; 2 more
- SNAP29: IAGP from ClinVar PMID:15968592
- PUS7: IAGP from ClinVar PMID:25741868
- FTO: IAGP from ClinVar PMID:25741868
- ASXL2: IAGP from ClinVar PMID:25741868
- CLDN5: IAGP from ClinVar PMID:25741868
- LIG4: IAGP from ClinVar PMID:11779494; IAGP from ClinVar PMID:25741868
- CREBBP: IAGP from ClinVar PMID:25741868
- SLC6A8: IAGP from ClinVar PMID:16738945
- RAB5C: IAGP from ClinVar PMID:25741868
- PEX6: IAGP from ClinVar PMID:19877282
- TBCK: IAGP from ClinVar PMID:25741868
- PLOD1: IAGP from ClinVar PMID:25741868
- CAMK2B: IAGP from ClinVar; IAGP from ClinVar PMID:28492532
- COL4A1: IAGP from ClinVar; IAGP from ClinVar PMID:22223490
- CDK8: IAGP from ClinVar PMID:25741868
- BBS10: IAGP from ClinVar PMID:25741868
- CACNA1D: IAGP from ClinVar PMID:28492532
- HUWE1: IAGP from ClinVar PMID:25741868
- BOK: ISO PMID:15964663
- IFIH1: IAGP from ClinVar PMID:25620204
- CIC: IAGP from ClinVar PMID:25741868
- PCDH19: IAGP from ClinVar PMID:21053371
- STK4: IAGP from ClinVar PMID:22174160
- MED12: IAGP from ClinVar; IAGP from ClinVar PMID:25741868
- DCTN2: IAGP from ClinVar PMID:25741868
- SZT2: IAGP from ClinVar PMID:23932106
- DHX30: IAGP from ClinVar PMID:25741868
- HMGB1: ISO PMID:22116431
- AQP4: disease progression, ISO PMID:21135737
- MKS1: IAGP from ClinVar PMID:16415886
- ARX: IAGP from ClinVar PMID:25741868
- NFIA: IAGP from ClinVar PMID:22542183
- CDK13: IAGP from ClinVar PMID:25741868
- FLVCR1: IAGP from ClinVar PMID:25741868
- PPA2: IAGP from ClinVar PMID:25741868
- PPRC1: IAGP from ClinVar PMID:25741868
- PIGT: IAGP from ClinVar PMID:24906948
- SPTBN1: IAGP from ClinVar PMID:25741868
- SLC5A6: IAGP from ClinVar PMID:25741868
- KDM5C: IAGP from ClinVar PMID:25741868
- SPG7: IAGP from ClinVar PMID:16534102; IAGP from ClinVar PMID:21623769
- CCND2: EXP from CTD PMID:29642246; IAGP from ClinVar PMID:25741868
- HYDIN: EXP from CTD PMID:12719380; ISO PMID:12719380; ISS from MouseDO
- GRIN2B: IAGP from ClinVar PMID:25741868
- CRPPA: EXP from CTD PMID:22522421
- NDUFAF8: IAGP from ClinVar PMID:25741868
- WDR20: IAGP from ClinVar PMID:25741868
- BMP2: IAGP from ClinVar PMID:25741868
- IARS2: IAGP from ClinVar PMID:25741868
- YWHAZ: IAGP from ClinVar PMID:25741868
- DYNC1H1: IAGP from ClinVar PMID:25741868
- CYP11A1: IAGP from ClinVar PMID:15507506
- KRAS: IAGP from ClinVar PMID:16474405
- KCNMA1: IAGP from ClinVar PMID:28492532
- CIT: IAGP from ClinVar PMID:25741868
- SHANK3: IAGP from ClinVar PMID:25741868
- UGP2: IAGP from ClinVar PMID:25741868
- AQP1 (aquaporin 1 (Colton blood group)): disease progression, ISO PMID:21135737
- RNU6ATAC (RNA, U6atac small nuclear): IAGP from ClinVar PMID:25741868
- FGD1: IAGP from ClinVar PMID:11093277

Genes annotated directly: IAGP from ClinVar (25):
MSL3, SHOC2, MED13L, ARFGEF2, GATAD2B, NRP2, DOCK6, ITGAV, SREBF2, TRAPPC12, IFT140, USP9X, RBPJ, SCN8A, MYT1L, CHMP1A, PPFIA3, DNMT3A, TMEM92, MTHFR, TAF1, COL5A1, PAFAH1B1, ZBTB20, BASP1

Genes annotated directly: ISS from MouseDO (15):
SOX3, MBOAT7, STK36, E2F5, AK8, CELSR2, NME5, POMK, AK7, DPCD, ADD1, NME7, TRIM71, ULK4, KIF27

Further genes annotated to more specific terms (63):
AK9, AKT3, ANO6, AP1S2, ARMC9, ASPM, ATAD3A, BAZ1A, BCAN, BRAF, CC2D2A, CCDC22, CFAP43, CRB2, CSPP1, CUL4B, CWH43, DEPDC5, DOK7, DPYSL5, EXOC3L2, FANCB, FSD1L, GTF2A1, HDAC6,
HYLS1, IPO11, KCNA1, KIAA0586, KMT2D, KYNU, LOC129937586, MID1, MYO9A, NDUFA13, NPHP3, NPHP3-ACAD11, P4HB, PGAP2, PIBF1, PIK3R2, PITX2, PKD1, PMPCA, PTCH1, PTEN, RANBP17, SALL1, SEC24D, SETD5,
SGCD, SMARCA4, SMARCC1, TMEM138, TRIP12, VPS35L, WASHC5, WDR81, ZEB2, ZIC1, ZIC3, ZIC4, ZNF423

Disease: hydrocephalus
A cerebral degeneration characterized by an abnormal accumulation of cerebrospinal fluid in the ventricles of the brain, leading to progressive enlargement of the head.
Identifier: DOID:10908
Synonyms: aqueductal stenoses; aqueductal stenosis; cerebral ventriculomegalies; Cerebral Ventriculomegaly; fetal cerebral ventriculomegalies; fetal cerebral ventriculomegaly
Parent terms: is a cerebral degeneration
Child terms with annotated genes: hydrolethalus syndrome (2); Cole-Carpenter syndrome (2); congenital hydrocephalus (12); Clark-Baraitser syndrome (2); ventriculomegaly - cystic kidney disease (1); X-linked VACTERL association (5); chondrodysplasia with platyspondyly, distinctive brachydactyly, hydrocephaly, and microphthalmia (1); obstructive hydrocephalus (2); normal pressure hydrocephalus (4); communicating hydrocephalus (11); Dandy-Walker syndrome (47); De Hauwere syndrome (2); Posthemorrhagic Hydrocephalus (2); Megalencephaly-Polymicrogyria-Polydactyly-Hydrocephalus Syndrome (5)
